# autosomal dominant distal hereditary motor neuronopathy 6

Organism: Rattus norvegicus
Source: Rat Genome Database disease ontology annotations
Evidence codes: ISO sequence orthology

A distal hereditary motor neuropathy that has material basis in heterozygous mutation in the FBXO38 gene on 5q32.

Genes annotated directly (1):
- Fbxo38 (F-box protein 38): ISO from OMIM; ISO from ClinVar PMID:24207122

Identifier: DOID:0111210
Synonyms: DHMN2D; DISTAL HEREDITARY MOTOR NEURONOPATHY 2D; distal hereditary motor neuronopathy, Harding type IID; distal hereditary motor neuronopathy type 2D; distal hereditary motor neuropathy, Harding type IID; distal hereditary motor neuropathy type IID
Parent terms: is a autosomal dominant distal hereditary motor neuronopathy
